Organism: Homo sapiens
Source: GeneSigDB
Tissue: Lung
Study organism: Human
Platform: Agilent_HumanGenome
Source paper: PMID 20035825, TableS7b1

Genes (180):
DUSP8, RHBDL3, NKAIN4, GPR162, LMNB1, TMSB15A, C2CD4C, IL11, PAQR4, H4C15, DOK7, CKS1B, EML4, RAB26, KCNK3, IGFBP3, SLC12A2, LGALS2, SYT13, SPANXA2, TUBB4B, SKA3, DPY19L2P4, NR0B1, MAD2L1,
TSPAN7, KIRREL3, RAP1GAP, NEIL3, MYO10, MIR9-1HG, CDC25A, HOXB2, RIF1, FSD1, MCM10, HLA-DMB, NEFH, CKAP2L, TTR, CENPA, COL9A3, EREG, SYT1, OSGIN1, AIF1L, VASN, CPN1, ANXA10, RASSF2,
TM4SF20, NR4A2, ID2, FANCD2, PKMYT1, EBF1, PARPBP, BMP7, HS3ST1, DEPDC1, SLC5A11, SLC1A7, KNL1, FANCB, SLC1A5, MTFR2, ACOX2, EDN1, KIF14, H3C15, SYTL2, MAFK, SMOC1, TONSL, PCLAF,
NDC80, PTHLH, KRT80, GTSE1, FOXA3, RTKN2, CENPN, RPL35, TERT, ORAI2, GAL, TRIML2, HJURP, PHGDH, ASPM, MUC5AC, BCAS1, JUND, RECQL4, CDC45, SOX21, LOXL1, NMB, ID4, BCL7A,
SAPCD2, CYP24A1, TFF1, ETV4, RAB3B, E2F7, SOX2, FCGBP, CATSPER1, CXCL3, INSL4, VIL1, NR4A3, CCNF, HES1, ACTL8, RHOV, DTL, ASGR1, POLE, NES, UBE2S, SERTAD4-AS1, IER5L, CDC6,
DIAPH3, DBF4B, KIF26A, POLQ, MIAT, SLC4A7, FLT4, AURKB, UBE2C, FLRT2, TMEM130, MGAT5B, SIM2, SLC26A9, TBXAS1, GREM1, MCM7, GDF15, DACT2, SEMA3A, CDT1, LHX2, ENC1, GINS4, ZWILCH,
RFC3, SPANXB1, ST8SIA4, SPDEF, SHF, NRGN, IER3, TP53I11, H2AX, TP63, TMTC3, CYP4F11, CENPO, KIF24, ARHGEF39, ARL4C, TESC, FRMD5, FST, MASTL, RHEBL1, BUB1B, HTR2B, SPC25, TMEM190,
ESCO2, PDLIM5, IFFO2, HASPIN, TAF5L

Signature: Lung_Mikkonen10_209genes
Table S7b: Down-regulated genes in A549 cells treated with 1 ?M Dex or vehicle for 24h.  The list shows genes that changed >3.0-fold (p<0.05).
